# ZBTB37 human tf ARCHS4 coexpression

Organism: Homo sapiens
Source: Enrichr library ARCHS4 TFs Coexp
Set type: genes whose expression correlates most with the named gene across public RNA-seq samples
Resource: http://amp.pharm.mssm.edu/archs4

Genes (299):
AAK1, ABCA9, ABCC9, AC008072.1, AC024560.3, ACAP2, ACOT11, ADAM32, ADAMTSL3, AGO3, AGO4, AKAP13, AKAP9, AKR1B15, AL023806.1, ALG11, ALPK1, ANKRD36, ANKRD36BP2, ANKRD44, AP000347.2, AP000769.1, APAF1, APOL4, APOL6,
ARHGAP28, ARID1B, ARL17A, ASB3, ASH1L, ASPA, ASTN2, ATM, ATP9B, ATXN3, B4GALNT2, BAZ2B, BIRC6, BLOC1S6, BLTP1, BOD1L1, BPTF, BRAF, BRD10, BRWD1, C12orf76, C4orf36, CA5A, CAPS2, CATSPER2,
CCDC122, CCDC125, CCDC144A, CCDC169, CCDC30, CDKL5, CEP350, CFAP69, CFLAR, CHD2, CLN5, CNKSR3, CPLANE1, CROCCP3, CTD-2554C21.2, CYB5R4, CYB5R5, CYLD, CYP46A1, CYSLTR1, DDHD1, DDX17, DDX6, DELEC1, DGKH,
DICER1, DMAC2L, DMXL1, DMXL2, DOCK8, DYNAP, EFCAB12, ELK4, EPC1, ERBIN, ERVW-1, EXOSC6, FAM221A, FAM228B, FAM241A, FBXL20, FBXO15, FGF13, FNTA, FRK, FRY, FSIP2, FTO, GADL1, GALR1,
GK5, GOLGA2P5, GOLGA5P1, GPR155, GSTO2, GVINP1, HAPSTR1, HELB, HELZ, HERC1, HLA-DQA1, HNRNPA1P54, HOOK3, HTN1, IGFL4, INSR, INTU, JMJD1C, KANSL1, KANSL1L, KAT6A, KCNC4, KCNV1, KDM7A, KIAA1328,
KLRD1, KMT2C, KYNU, L2HGDH, LDHAL6CP, LHFPL5, LNPEP, LONP2, LPP, LRRK2, LYST, MACF1, MAP3K1, MBD5, MCF2L2, MCTP2, MDM4, MGA, MIPOL1, MORC4, MPV17L, MTRFR, MYCBP2, MYLK3, MYSM1,
N4BP2L2, NAIP, NAPG, NEDD4, NFAT5, NHSL2, NIBAN1, NIPBL, NOPCHAP1, NOTCH2NLA, NPHP3, NR2C2, NUFIP2, NXNL2, ODF2L, OGT, OLA1P3, OPHN1, ORC4, PARP15, PARP8, PCDHA4, PCF11, PCNX1, PCSK7,
PEAK1, PEX26, PHC3, PHF20L1, PHF3, PIK3C3, PLEKHM1P1, POLR2J3, POTEC, POU5F2, PTAR1, PTEN, PTPN4, PTPRC, PUS7L, RABGAP1L, RALGAPA1, RALGAPA2, RASEF, RESF1, REV3L, RGPD5, RGPD6, RICTOR, RIPOR2,
RNF115, RNF169, RP11-1023L17.1, RP11-10O17.1, RP11-124L9.2, RP11-307A17.2, RP11-386I23.1, RP11-453N18.1, RP11-455G16.1, RP11-484L7.2, RP11-536C10.3, RP11-749H20.3, RPAP2, RPS6KA5, SBF2, SCAF11, SCAI, SETX, SFT2D2, SHISA9, SHOC1, SHPRH, SLC12A6, SLC25A16, SLC35E3,
SLFN12L, SMAD2, SMCHD1, SMG1P1, SMG1P3, SORL1, SOS2, SPATA6L, SPG11, SRD5A1, SSH2, STK33, STK4, SULT1B1, SYNE1, SYNE2, SZT2, TAOK1, TCAF2, TET2, TEX9, TIGD1, TMEM106B, TMEM14EP, TMEM154,
TMEM182, TMEM212, TNRC6B, TPH2, TRPM7, TTC34, TTC7B, UBR2, USF3, USP15, USP33, USP34, UTRN, VCPIP1, VPS13A, VPS13B, VPS13C, VPS13D, WASH5P, WDFY3, WDPCP, WHAMMP3, WTIP, XAF1, XRN1,
ZC3H11D, ZFYVE16, ZNF264, ZNF292, ZNF33A, ZNF37A, ZNF37BP, ZNF382, ZNF442, ZNF445, ZNF451, ZNF460, ZNF471, ZNF506, ZNF562, ZNF587, ZNF621, ZNF652, ZNF670-ZNF695, ZNF736, ZNF780A, ZNF814, ZNF891, ZSCAN30
